Organism: Homo sapiens
Source: miEAA, miRTarBase mature

microRNAs (30):
- hsa-miR-1-3p
- hsa-miR-16-5p
- hsa-miR-21-5p
- hsa-miR-212-3p
- hsa-miR-2681-5p
- hsa-miR-3155a
- hsa-miR-3155b
- hsa-miR-32-5p
- hsa-miR-3663-5p
- hsa-miR-378a-5p
- hsa-miR-4716-5p
- hsa-miR-4768-5p
- hsa-miR-4781-3p
- hsa-miR-484
- hsa-miR-5003-3p
- hsa-miR-515-5p
- hsa-miR-519d-5p
- hsa-miR-519e-5p
- hsa-miR-5587-5p
- hsa-miR-5695
- hsa-miR-6131
- hsa-miR-6801-5p
- hsa-miR-6809-3p
- hsa-miR-6833-3p
- hsa-miR-6843-3p
- hsa-miR-6848-3p
- hsa-miR-708-3p
- hsa-miR-92a-3p
- hsa-miR-92b-3p
- hsa-miR-96-5p

microRNA set: SGK3
